X-linked intellectual disability due to GRIA3 mutations
Homo sapiens, Orphanet rare diseases and associated genes

A rare, genetic, X-linked syndromic intellectual disability disorder characterized by moderate to severe intellectual disability associated with epilepsy, short stature, autistic features and behavioral problems, such as self injury and aggressive outbursts. Observed facial dysmorphism includes brachycephaly, prominent supraorbital ridges, and deep set eyes. Additional variable manifestations include malposition of feet, asthenic habitus, hyporeflexia, bowel occlusions, hydronephrosis, ren arcuatus, delayed motor development and disturbed sleep-wake cycle.

Identifier: ORPHA:364028
Parent terms: is a Multiple congenital anomalies/dysmorphic syndrome-intellectual disability; is a Genetic multiple congenital anomalies/dysmorphic syndrome-intellectual disability

Associated genes (1):
- GRIA3 (glutamate ionotropic receptor AMPA type subunit 3): disease-causing germline mutation(s) (loss of function), PMID:17989220
